Gene set: NCI-H1650
Species: Homo sapiens
Database: Enrichr library DepMap CRISPR GeneDependency CellLines 2023
Set type: genes whose CRISPR knockout reduces the fitness of a cancer cell line
Resource: https://depmap.org/

Genes (362):
THAP5, GNAQ, KRT8, RPL15, CLK2, OR8A1, PRDX2, UQCC3, TM2D2, CA5A, RAB10, RNF181, RHOA, HJV, LCE1F, HIGD2A, FAM222B, REM1, ISG15, FOXM1, NRDC, QRSL1, SLFNL1, TMEM41B, PIGH,
ATP5ME, MDH2, YPEL1, IL12RB1, OLFML3, DDX39A, GJA3, BRCA2, SLMAP, NWD1, MRPS9, FAF2, GRSF1, GPAT2, TWF1, ALDOC, RFX5, CZIB, TJAP1, OTX1, PLEKHM1, FAM229A, EEFSEC, CXADR, TEAD3,
ARHGEF7, CHCHD3, GGTLC1, VPS4A, UXS1, ATP23, MRPL19, MIB1, IPPK, SEPSECS, ANKRD23, RANBP1, MYO1A, SNRPD3, RAB7A, TEFM, VPS52, ASF1B, CASC3, SSBP3, CDC42SE1, SEPHS2, VPS37C, PIGY, H1-2,
RHOC, MRPL24, KMT2D, FAM161A, H2AC21, MRPS35, ZNF143, BMF, TSPYL5, MT2A, C2orf68, DNAJA1, MRPL50, DDN, AUP1, YWHAZ, CAPRIN1, NASP, TLCD1, PTCD1, NSMCE1, CPAMD8, POLQ, MTRF1L, EEF1A1,
KRTCAP2, PIGS, ELMOD3, CTAGE9, PARL, H2AC7, TADA2A, MYG1, UAP1, FERMT2, RPL35A, CMIP, RPL13A, UBE2V1, BRMS1, DNAJB12, HMGN1, IMPDH2, RPSA, UNC50, TOR2A, HSD17B10, SFTPB, NSMCE2, CEP97,
SELENOH, RBSN, TSPAN11, FCGR1A, TAF6L, FGFR1OP2, IGLON5, PDE12, SERINC4, LYSMD1, UBE2G2, TMEM242, BRD7, RRN3, STX4, EIF1AY, RARS2, SPTSSA, SKIC2, SLC4A5, NUP35, WDR70, PRADC1, KLHL11, SMG1,
PIK3R4, SHC1, SCNM1, MCCD1, FRG2C, GRAP, GGNBP2, SAP130, LRRC37B, H2BC3, GPI, RPL36A, RPL23A, UFM1, WDR54, NDUFB4, ISYNA1, NME2, CEP131, HSD17B12, BRAT1, ERBB2, LSM14A, RABL2A, ERAL1,
SV2A, LCE3A, CIAO2A, PHF12, WDR45, TMSB10, ARPP19, WDR73, STARD7, KIAA2013, ENO1, EAF1, C19orf25, CHTOP, CFAP276, RPS10, NCOA4, NRBF2, GJC1, ATP5PF, HSP90AB1, REST, ZFAND5, NCOA6, HUS1,
ZNF217, RPL7L1, LCE2C, GOT2, CCDC51, H3C7, KRT4, INHBE, DPY19L2, METTL1, KATNB1, PDCL, H3C4, NUTM2A, IREB2, EP300, LOXL3, RPL21, VTI1B, TKT, STRIP1, SMIM7, PRUNE1, PTK2, YPEL3,
CTNNA1, ACTR1B, GCN1, SCYL1, SYNPO2L, ARL10, FBLIM1, TIMM8A, HYDIN, METTL17, LMBR1L, NFE2L3, TMEM97, MLX, SOWAHC, COX6B1, NFATC2IP, AARS2, DPM3, ARHGEF5, ILK, SAMD4B, BOLA3, KIF18B, ATP5MC2,
TIPE2, OR4C46, C9orf78, MPV17L2, USE1, HK2, UBA5, CRYBA1, RIT1, F11R, PYURF, KIFBP, H3C3, POLR1G, PSRC1, ENSA, P3H4, CHCHD5, PAQR6, NFKBIE, AP3S1, PSD4, RPS2, COA7, SLC25A38,
WDR36, UNC119, M1AP, SMYD5, RHBDF1, CARM1, C1QBP, GGCX, SPRR1B, BRD2, SPAG5, CCND3, DPM2, TXNDC9, NPM1, TYRO3, RNF168, RCC1L, EFR3A, TMEM127, INTS4, NUDT17, PDCL3, CDK6, MOGS,
SCAF1, CIT, TIGD1, TOX4, SCG5, ZC3H13, BRIP1, H2AC8, USP18, HAPLN2, MEMO1, KCNA10, TMEM150A, NISCH, PDZK1IP1, IER3IP1, MBLAC1, CIART, YJEFN3, ZC3H7A, TROAP, RSAD1, RPL6, MT1G, REV3L,
MRPS31, SHISA5, PCSK9, ACOXL, RB1CC1, TLN1, DUXA, NUP58, LDLR, IMMT, H3C1, PEF1, GIT1, SPINT1, FBLN7, EPOP, PRORP, DOLK, SLC25A5, WDR26, PNISR, CSDE1, PARN, MT1X, CACNB3,
MMP23B, EXT2, ZFC3H1, INTS10, PROCA1, POM121, ARMC5, BLTP2, PEX11B, METTL15, STAMBP, CDC25A
